anterior cerebral vein
Danio rerio, Alliance of Genome Resources curated wild-type expression

Vein that branches from the primordial hindbrain channel (PHBC) at 1.3 dpf. The primitive prosencephalic artery drains into the anterior cerebral vein (ACeV) as do the prosencephalic artery and the nasal vein.

Identifier: ZFA:0001067
Synonyms: ACeV; rostral cerebral vein
Parent terms: is a vein; part of cranial blood vessel
Aspect: zebrafish anatomy

Genes expressed here (3):
- tie1 (tyrosine kinase with immunoglobulin-like and EGF-like domains 1): (Pharyngula:Prim-5, RNA in situ) PMID:29724820
- mcamb (melanoma cell adhesion molecule b): (Pharyngula:Prim-5, RNA in situ)
- eng (endoglin): (Pharyngula:Prim-5, RNA in situ) PMID:37264878
